Set: SND1-IT1
Species: Homo sapiens
Database: Enrichr library lncHUB lncRNA Co-Expression
Set type: genes whose expression correlates most with the named gene across public RNA-seq samples
Resource: https://amp.pharm.mssm.edu/lnchub/

Genes (100):
AGO3, AGO4, ANKAR, ANKRD36, ANKRD36B, ANKRD36C, ANKRD44, ANKRD61, ARID1B, ARID2, ARL17A, ARL17B, ATAD2B, ATAD5, ATXN3, BAZ2B, BDP1, BIRC6, BPTF, BTBD18, C11orf65, C6orf163, CCDC200, CD160, EBLN2,
GCNT7, GPR52, HELB, HELZ, HMBOX1, INO80D, KANSL1, KMT2A, KMT2C, LCOR, LRRC37A, LRRC37A2, MGA, MIS18BP1, MPHOSPH9, MYSM1, N4BP2L2, NBPF19, NKTR, NPIPB5, NPIPB9, NUTM2G, OCLM, PHC3, PHIP,
POU2F1, POU5F2, PROX2, RBM26, RBM33, RC3H1, RPAP2, RSKR, SHPRH, SLC60A2, SMG1, SPATA31G1, SPDYE1, SPDYE16, SPDYE2, SPDYE21, SPDYE2B, SPDYE5, SPDYE6, SPDYE8, SPDYE9, SREK1, SUMO4, TAS2R13, TAS2R19,
TAS2R3, TAS2R30, TAS2R31, TAS2R4, TAS2R43, TAS2R46, TAS2R50, TET2, TMPPE, TNRC6B, TSSK4, TYW5, UBN2, USF3, VPS13B, VPS13C, ZMYM6, ZNF207, ZNF26, ZNF451, ZNF460, ZNF782, ZNF808, ZNF81, ZNF852
